GO term: acyltransferase activity
Species: Nakaseomyces glabratus CBS 138
Database: Gene Ontology annotations
Description: Catalysis of the transfer of an acyl group from one compound (donor) to another (acceptor).
Identifier: GO:0016746
Synonyms: transferase activity, transferring acyl groups
Parent terms: is a transferase activity
Child terms with annotated genes: acyltransferase activity, transferring groups other than amino-acyl groups (31); aminoacyltransferase activity (37); acyltransferase activity, acyl groups converted into alkyl on transfer (8); amino acid acyltransferase activity (1)
Aspect: molecular function
Evidence codes: IEA electronic annotation

Genes annotated directly: enables, IEA (17):
CAGL0C05027g CAGL0D04972g CAGL0E02849g CAGL0E06138g CAGL0G09361g CAGL0H06787g CAGL0I08305g CAGL0J02970g CAGL0J10186g CAGL0J11836g CAGL0K01771g CAGL0K08162g ERG10 ERG13 GWT1 KGD2 SLC1

Further genes annotated to more specific terms (71):
- ADA2 (chromatin-binding transcription regulator ADA2)
- ADA3
- BRE1 (E3 ubiquitin-protein ligase BRE1)
- CAGL0A03432g
- CAGL0B02695g
- CAGL0B03663g
- CAGL0C02981g
- CAGL0C03245g
- CAGL0D00814g
- CAGL0D02156g
- CAGL0D02508g
- CAGL0D02772g
- CAGL0D03344g
- CAGL0D04796g
- CAGL0D05786g
- CAGL0E04444g
- CAGL0E04752g
- CAGL0F06501g
- CAGL0F07821g
- CAGL0G02651g
- CAGL0G03553g
- CAGL0G04741g
- CAGL0G05291g
- CAGL0G06732g
- CAGL0G07733g
- CAGL0G08063g
- CAGL0G08217g
- CAGL0G08404g
- CAGL0H03157g
- CAGL0H07315g
- CAGL0H08547g
- CAGL0H09350g
- CAGL0I01672g
- CAGL0I04576g
- CAGL0I05456g
- CAGL0I05786g
- CAGL0I05808g
- CAGL0J03102g
- CAGL0J03586g
- CAGL0J03674g
- CAGL0J03696g
- CAGL0J06402g
- CAGL0J08316g
- CAGL0J09108g
- CAGL0K02013g
- CAGL0K08052g
- CAGL0K09020g
- CAGL0K09614g
- CAGL0K10406g
- CAGL0L01947g
- CAGL0L04290g
- CAGL0L05610g
- CAGL0L09042g
- CAGL0L09086g
- CAGL0L11330g
- CAGL0M06369g
- CAGL0M07359g
- CAGL0M07568g
- CAGL0M08712g
- CAGL0M10175g
- CAGL0M10571g
- CIT1 (citrate (Si)-synthase CIT1)
- GCN5 (histone acetyltransferase GCN5)
- HST1 (HST1)
- LYS21 (homocitrate synthase LYS21)
- PEX10 (ubiquitin-protein ligase peroxin 10)
- PEX12 (ubiquitin-protein ligase peroxin 12)
- PEX4 (E2 ubiquitin-protein ligase peroxin 4)
- RAD6 (E2 ubiquitin-conjugating protein RAD6)
- RBX1
- SGF73 (deubiquitination module subunit SGF73)
